# absent CD4-positive, alpha-beta T cells

Organism: Mus musculus
Source: Mouse Genome Informatics, Mammalian Phenotype annotations of single-gene genotypes

lack of the set of single-positive T cells that express CD4 on their surface

Genes whose perturbation gives this phenotype (10):
- Bcl11a (BCL11 transcription factor A): Bcl11a<tm1Ngc>/Bcl11a<tm1Ngc> PMID:12717432
- Cd3e (CD3 antigen, epsilon polypeptide): Cd3e<tm1Mal>/Cd3e<tm1Mal> PMID:12065839
- Cd4 (CD4 antigen): Cd4<del>/Cd4<del> PMID:9521047; Cd4<tm1Litt>/Cd4<tm1Litt> PMID:8467804; Cd4<thth>/Cd4<thth>; 1 more
- Ciita (class II transactivator): Ciita<tm1Wrth>/Ciita<tm1Wrth> PMID:24038328
- Dclre1c (DNA cross-link repair 1C): Dclre1c<m1Brck>/Dclre1c<m1Brck> PMID:24069355
- H2-Ab1 (histocompatibility 2, class II antigen A, beta 1): H2-Ab1<b-tm1Wug>/H2-Ab1<b-tm1Wug> PMID:23772037
- Itpkb (inositol 1,4,5-trisphosphate 3-kinase B): Itpkb<tm1Ssch>/Itpkb<tm1Ssch> PMID:14517551
- Lat (linker for activation of T cells): Lat<tm2.1Mal>/Lat<tm2.1Mal> PMID:12970761; Lat<tm3.1Mal>/Lat<tm3.1Mal> PMID:12970761; Lat<tm4.1Mal>/Lat<tm4.1Mal> PMID:12970761
- Zap70 (zeta-chain (TCR) associated protein kinase): Zap70<m1Btlr>/Zap70<m1Btlr>
- Zbtb7b (zinc finger and BTB domain containing 7B): Zbtb7b<hd>/Zbtb7b<hd> PMID:9653162; Zbtb7b<tm2Litt>/Zbtb7b<tm2Litt>

Identifier: MP:0003790
Synonyms: absent CD4+ T cells; absent CD4+8- T cells; absent CD4-positive T cells
Parent terms: is a decreased CD4-positive, alpha-beta T cell number
